# mitotic G1 DNA damage checkpoint signaling

Organism: Homo sapiens
Source: Harmonizome dataset GO Biological Process Annotations 2023
Set type: biological process
Association: gene-biological process associations from curated gene annotations
Measurement: association by literature curation

A mitotic cell cycle checkpoint that detects and negatively regulates progression through the G1/S transition of the cell cycle in response to DNA damage. (Gene Ontology, GO_0031571)

Genes (27):
- RPS27L (ribosomal protein S27 like)
- CDK2 (cyclin dependent kinase 2)
- MUC1 (mucin 1, cell surface associated)
- RPA2 (replication protein A2)
- GML (glycosylphosphatidylinositol anchored molecule like)
- CCND1 (cyclin D1)
- GTSE1 (G2 and S-phase expressed 1)
- CRADD (CARD and death domain containing adaptor protein)
- PRAP1 (proline rich acidic protein 1)
- TRIAP1 (TP53 regulated inhibitor of apoptosis 1)
- SDE2 (spliceosome associated SDE2)
- WAC (WW domain containing adaptor with coiled-coil)
- MDM2 (MDM2 proto-oncogene)
- PLK3 (polo like kinase 3)
- PLK2 (polo like kinase 2)
- CDKN1B (cyclin dependent kinase inhibitor 1B)
- CASP2 (caspase 2)
- CHEK2 (checkpoint kinase 2)
- PRKDC (protein kinase, DNA-activated, catalytic subunit)
- PIDD1 (p53-induced death domain protein 1)
- RFWD3 (ring finger and WD repeat domain 3)
- RPL26 (ribosomal protein L26)
- CDKN1A (cyclin dependent kinase inhibitor 1A)
- ATM (ATM serine/threonine kinase)
- FBXO31 (F-box protein 31)
- TP53 (tumor protein p53)
- PML (PML nuclear body scaffold)

Link: http://amigo.geneontology.org/amigo/term/GO_0031571
